Organism: Homo sapiens
Source: Rat Genome Database disease ontology annotations
Evidence codes: EXP inferred from experiment; IAGP association of genotype and phenotype; ISS sequence or structural similarity

Genes annotated directly (1):
- GDF5 (growth differentiation factor 5): EXP from CTD; IAGP from ClinVar; IAGP from OMIM; 5 more

Disease: acromesomelic dysplasia, Grebe type
An acromesomelic dysplasia that has material basis in homozygous or compound heterozygous mutation in the CDMP1 gene on chromosome 20q11.
Identifier: DOID:0080052
Synonyms: acromesomelic dysplasia 2A; AMD2A; AMDG; Brazilian achondrogenesis; chondrodysplasia, Grebe type; Grebe chondrodysplasia
Parent terms: is a autosomal recessive disease; is a acromesomelic dysplasia; is a Musculoskeletal Abnormalities
